Organism: Gallus gallus
Source: Gene Ontology annotations
Aspect: biological process
Evidence codes: IEA electronic annotation

Genes annotated directly (2):
- SYT11 (synaptotagmin 11): involved in, IEA
- SYT7 (synaptotagmin VII): involved in, IEA

GO term: calcium ion regulated lysosome exocytosis
The process of secretion by a cell that results in the release of intracellular molecules contained within a lysosome by fusion of the vesicle with the plasma membrane of a cell, induced by a rise in cytosolic calcium-ion levels.
Identifier: GO:1990927
Parent terms: is a calcium-ion regulated exocytosis
